GO term: phosphoenolpyruvate-dependent sugar phosphotransferase system
Species: Escherichia coli K-12
Database: Gene Ontology annotations
Description: The uptake and phosphorylation of specific carbohydrates from the extracellular environment; uptake and phosphorylation are coupled, making the PTS a link between the uptake and metabolism of sugars; phosphoenolpyruvate is the original phosphate donor; phosphoenolpyruvate passes the phosphate via a signal transduction pathway, to enzyme 1 (E1), which in turn passes it on to the histidine protein, HPr; the next step in the system involves sugar-specific membrane-bound complex, enzyme 2 (EII), which transports the sugar into the cell; it includes the sugar permease, which catalyzes the transport reactions; EII is usually divided into three different domains, EIIA, EIIB, and EIIC.
Identifier: GO:0009401
Parent terms: is a carbohydrate import across plasma membrane
Child terms with annotated genes: phosphoenolpyruvate-dependent mannosylglycerate phosphotransferase system (1)
Aspect: biological process
Evidence codes: EXP inferred from experiment; IBA biological aspect of ancestor; IDA direct assay; IEA electronic annotation; IMP mutant phenotype; ISA sequence alignment; ISM sequence model; ISS sequence or structural similarity; NAS non-traceable author statement; RCA reviewed computational analysis

Genes annotated directly (38):
- chbA (N,N'-diacetylchitobiose-specific PTS enzyme IIA component): acts upstream of or within, IDA PMID:10913117; IDA PMID:10913119; RCA PMID:2092358 | involved in, NAS PMID:10913117; IEA; IBA
- chbB (N,N'-diacetylchitobiose-specific PTS enzyme IIB component): acts upstream of or within, IDA PMID:10913117; IMP PMID:10913119; RCA PMID:2092358 | involved in, NAS PMID:10913117; IEA; IBA
- chbC (N,N'-diacetylchitobiose-specific PTS enzyme IIC component): acts upstream of or within, RCA PMID:2092358 | involved in, NAS PMID:10913117; IEA
- cmtA (mannitol-specific PTS enzyme IICB component CmtA): acts upstream of or within, ISA PMID:8353127 | involved in, IEA
- cmtB (mannitol-specific PTS enzyme IIA component CmtB): acts upstream of or within, ISA PMID:8353127 | involved in, IBA
- crr (Enzyme IIA(Glc)): acts upstream of or within, IMP PMID:15060041; IMP PMID:2160944; IDA PMID:8089109 | involved in, IDA PMID:3129430; IEA; IBA
- fruA (fructose-specific PTS multiphosphoryl transfer protein FruA): acts upstream of or within, IDA PMID:3076173; IMP PMID:8626640 | involved in, IDA PMID:8626640; IEA; IBA
- fruB (fructose-specific PTS multiphosphoryl transfer protein FruB): acts upstream of or within, IDA PMID:7006754 | involved in, IDA PMID:8626640; IBA
- frvA (putative PTS enzyme IIA component FrvA): acts upstream of or within, ISA PMID:8019415 | involved in, NAS PMID:8019415; IEA
- frvB (putative PTS enzyme IIBC component FrvB): acts upstream of or within, ISA PMID:8019415 | involved in, NAS PMID:8019415; IEA; IBA
- frwB (putative PTS enzyme IIB component FrwB): involved in, NAS PMID:7773398; IEA; ISS
- frwC (putative PTS enzyme IIC component FrwC): involved in, NAS PMID:7773398; IEA; IBA
- frwD (putative PTS enzyme IIB component FrwD): acts upstream of or within, ISA PMID:7773398 | involved in, NAS PMID:7773398; IEA; ISS
- fryA (putative PTS multiphosphoryl transfer protein FryA): acts upstream of or within, RCA PMID:11361063 | involved in, IEA
- fryB (putative PTS enzyme IIB component FryB): involved in, IEA; ISS
- fryC (putative PTS enzyme IIC component FryC): acts upstream of or within, ISA PMID:11361063 | involved in, IEA; IBA
- gatA (galactitol-specific PTS enzyme IIA component): acts upstream of or within, IDA PMID:8955298 | involved in, NAS PMID:1100608
- gatB (galactitol-specific PTS enzyme IIB component): acts upstream of or within, IDA PMID:8955298; RCA PMID:9274005 | involved in, NAS PMID:1100608; IEA
- manX (mannose-specific PTS enzyme IIAB component): acts upstream of or within, IDA PMID:2999119 | involved in, IDA PMID:2951378; IEA; IBA
- manY (mannose-specific PTS enzyme IIC component): acts upstream of or within, IDA PMID:2951378 | involved in, IDA PMID:2951378; IEA; IBA
- manZ (mannose-specific PTS enzyme IID component): acts upstream of or within, IDA PMID:2999119 | involved in, IDA PMID:2951378; IEA; IBA
- mngA (2-O-alpha-mannosyl-D-glycerate specific PTS enzyme II): acts upstream of or within, IDA PMID:14645248; IMP PMID:14645248 | involved in, IEA; IBA
- mtlA (mannitol-specific PTS enzyme IICBA component): acts upstream of or within, IMP PMID:2496114; IDA PMID:6350293 | involved in, IEA; IBA
- murP (N-acetylmuramic acid-specific PTS enzyme IICB component/anhydro-N-acetylmuramic acid transporter): acts upstream of or within, IMP PMID:15060041; ISM PMID:15060041 | involved in, IEA; IBA
- nagE (N-acetylglucosamine-specific PTS enzyme IIABC component): acts upstream of or within, EXP PMID:3056518; IDA PMID:3056518 | involved in, IEA; IBA
- ptsA (putative PTS multiphosphoryl transfer protein PtsA): involved in, NAS PMID:7773398; IEA
- ptsG (glucose-specific PTS enzyme IIBC component): involved in, IDA PMID:3029764; IDA PMID:3129430; IDA PMID:8505292; IEA; 1 more
- ptsH (phosphocarrier protein HPr): acts upstream of or within, IDA PMID:5545082 | involved in, IBA
- sgcA (putative PTS enzyme IIA component SgcA): involved in, NAS PMID:1100608; IBA
- sgcB (putative PTS enzyme IIB component SgcB): acts upstream of or within, ISM PMID:9274005 | involved in, NAS PMID:1100608; IEA
- sgcC (putative PTS enzyme IIC component SgcC): involved in, NAS PMID:1100608; IEA
- srlA (sorbitol-specific PTS enzyme IIC2 component): acts upstream of or within, IMP PMID:1100608; IDA PMID:3036766 | involved in, NAS PMID:1100608; IEA; IBA
- srlB (sorbitol-specific PTS enzyme IIA component): acts upstream of or within, IMP PMID:3036766 | involved in, IDA PMID:1100608; NAS PMID:1100608; IEA; IBA
- srlE (sorbitol-specific PTS enzyme IIBC1 component): acts upstream of or within, IMP PMID:3036766 | involved in, IDA PMID:1100608; NAS PMID:1100608; IEA; IBA
- treB (trehalose-specific PTS enzyme IIBC component): acts upstream of or within, IMP PMID:2820965; IDA PMID:6370169 | involved in, IEA; IBA
- ulaA (L-ascorbate specific PTS enzyme IIC component): acts upstream of or within, IDA PMID:12644495 | involved in, NAS PMID:12644495; IEA; IBA
- ulaB (L-ascorbate specific PTS enzyme IIB component): acts upstream of or within, IDA PMID:12644495 | involved in, NAS PMID:12644495; IEA
- ulaC (L-ascorbate specific PTS enzyme IIA component): acts upstream of or within, IDA PMID:12644495 | involved in, NAS PMID:12644495; IBA

Genes annotated directly: involved in, IEA (7):
ptsN, agaV, dhaM, ptsI, agaB, glvB, ptsP

Genes annotated directly: involved in, IEA; IBA (7):
agaC, agaD, ascF, bglF, glvC, malX, yadI

Genes annotated directly: involved in, IBA (4):
agaS, kbaZ, npr, gatZ

Complexes and other annotated entities (10):
- Glucose-specific enzyme II complex: involved in, IDA PMID:3129430
- sgcABC sugar permease enzyme II complex: involved in, NAS PMID:1100608
- N,N'-diacetylchitobiose-specific enzyme II complex: involved in, NAS PMID:10913117
- Fructose-specific enzyme II complex: involved in, IDA PMID:8626640
- Glucitol/sorbitol enzyme II complex: involved in, NAS PMID:1100608
- Frv fructose-like enzyme II complex: involved in, NAS PMID:8019415
- L-ascorbate-specific enzyme II complex: involved in, NAS PMID:12644495
- Frw fuctose-like enzyme II complex: involved in, NAS PMID:7773398
- D-mannose-specific enzyme II complex: involved in, IDA PMID:2951378
- Galactitol-specific enzyme II complex: involved in, NAS PMID:1100608
